Gene list: PMC7299312-pgen.1008601.s013.xlsx-Down E P NUP Endo I EndoIV-Unnamed 7
Species: Homo sapiens
Database: Enrichr library Rummagene signatures
Study: PMC7299312
Set type: gene sets mined from supplementary tables of open-access papers
Resource: https://rummagene.com/

Labelled down (32):
MOXD1 PGRMC1 RGS5 FHOD3 PPP1R3C RGS4 ARHGAP29 EDNRA NCAM2 GBP2 KRT19 SERTAD4 LMO7 TGFBI DACH1 CSRNP3 CD200 RARRES2 GBP1 MEST RASGRF2 F2RL2 FJX1 TNFRSF19 ACKR4
IL6 PTN NCKAP5 GABRE ETV1 GBP3 DUSP6
